Organism: Caenorhabditis elegans
Source: WormBase anatomy annotations

Genes expressed here (16):
- cho-1 (High-affinity choline transporter 1): WBPaper00049020 | enriched, WBPaper00066550
- exc-7 (RRM domain-containing protein): WBPaper00058767 | enriched, WBPaper00061651; WBPaper00066550
- pag-3 (Zinc finger protein GFI1 homolog pag-3): WBPaper00005229
- unc-62 (Homeobox protein unc-62): WBPaper00060123 | enriched, WBPaper00061651; WBPaper00066550
- lin-39 (Homeobox protein lin-39): WBPaper00060123; WBPaper00062521 | enriched, WBPaper00061651; WBPaper00066550
- vang-1 (Vang-like protein): WBPaper00040178
- prkl-1 (LIM zinc-binding domain-containing protein): WBPaper00040178
- vab-7 (Homeobox protein vab-7): WBPaper00005153; WBPaper00060123 | enriched, WBPaper00061651; WBPaper00066550
- lin-41 (Protein lin-41): WBPaper00061922
- ida-1 (Receptor-type tyrosine-protein phosphatase-like ida-1): WBPaper00013484 | enriched, WBPaper00061651
- cdh-3 (Cadherin-3): WBPaper00002636
- coq-8 (Atypical kinase coq-8, mitochondrial): WBPaper00027036
- unc-4 (Homeobox protein unc-4): WBPaper00060123 | enriched, WBPaper00061651
- unc-17 (Vesicular acetylcholine transporter unc-17): WBPaper00049020
- dsh-1 (DiSHevelled related): WBPaper00040178
- lin-11 (Protein lin-11): WBPaper00029005; WBPaper00060123 | enriched, WBPaper00061651; WBPaper00066550

Genes expressed here: WBPaper00060123 (18):
- ceh-20 (Homeobox protein ceh-20)
- ceh-58 (Homeobox domain-containing protein)
- mab-5 (Homeobox protein mab-5)
- ceh-89 (Homeodomain-only protein)
- ceh-82 (Homeobox domain-containing protein)
- zag-1 (Zinc finger E-box-binding homeobox protein zag-1)
- ceh-44 (Homeobox protein cut-like ceh-44)
- nsy-7 (Transcription factor nsy-7)
- ceh-100 (Homeobox domain-containing protein)
- ceh-38 (Homeobox protein ceh-38;One cut domain family member)
- ceh-21 (Homeobox protein ceh-21)
- ceh-41 (Homeobox domain-containing protein)
- ceh-74 (Homeobox domain-containing protein)
- ceh-13 (Homeobox protein ceh-13)
- ceh-48 (One cut domain family member)
- ceh-88 (Homeobox domain-containing protein)
- ceh-30 (Homeobox protein ceh-30)
- ceh-39 (Homeobox protein ceh-39)

Genes expressed here: enriched, WBPaper00061651; WBPaper00066550 (52):
ben-1 C01H6.3 C06E7.2 C14A11.5 C49G7.10 chdp-1 clhm-1 egl-18 F13E9.11 F40F8.5 F43C9.2 F44E2.10 F52A8.1 flp-2 flp-28 flp-3 flp-6 flp-9 fmi-1 his-35 ilys-4 K09F6.13 lgc-58 M176.5 nlp-13
nlp-6 nlp-63 nssp-24 nssp-8 pod-1 pugs-6 ret-1 rgs-2 rilp-1 sax-7 shk-1 skr-1 slo-2 snf-1 sptf-1 T02E9.5 T10B5.4 tba-1 tbb-2 tent-5 tlp-1 tpan-1 ubh-1 unc-115 unc-69
unc-76 W02C12.2

Genes expressed here: enriched, WBPaper00061651 (43):
- cope-1 (Coatomer subunit epsilon)
- twf-2 (Twinfilin)
- F07H5.3 (pseudo)
- hil-3 (Histone H1.3)
- linc-7 (ncRNA)
- C34F6.10 (Fibronectin type-III domain-containing protein)
- vha-2 (V-type proton ATPase 16 kDa proteolipid subunit c 3)
- pgal-1 (putative peptidyl-alpha-hydroxyglycine alpha-amidating lyase pgal-1)
- Y57G11C.22 (PRKCA-binding protein)
- ugt-50 (Putative UDP-glucuronosyltransferase ugt-50;UDP-glucuronosyltransferase;glucuronosyltransferase)
- egl-30 (Guanine nucleotide-binding protein subunit alpha)
- F44F4.15 (Ovule protein;uncharacterized protein)
- ZC21.10 (Rieske domain-containing protein)
- F55C10.5 (Protein phosphatase 1 regulatory subunit 14B)
- T13H5.1 (Receptor-type tyrosine-protein phosphatase kappa;Receptor-type tyrosine-protein phosphatase mu;protein-tyrosine-phosphatase)
- nurf-1 (Bromo domain-containing protein;Bromodomain-containing protein;DDT domain-containing protein;Nucleosome-remodeling factor subunit NURF301;Nucleosome-remodeling factor subunit NURF301-like)
- ctc-2
- Y97E10C.1 (uncharacterized protein)
- irg-2 (Protein irg-2)
- cah-1 (Alpha-carbonic anhydrase domain-containing protein;Putative carbonic anhydrase-like protein 1)
- his-62 (putative histone H2B 4)
- sbt-1 (Neuroendocrine protein 7B2)
- nssp-19 (Neuropeptide-Like Protein)
- sec-62 (Translocation protein SEC62)
- F44E5.5 (Heat shock protein 70)
- tts-2 (ncRNA)
- F53C3.4 (CX domain-containing protein)
- gopc-1 (Golgi-associated PDZ and coiled-coil motif-containing protein)
- nrsn-1 (uncharacterized protein)
- cka-2 (Choline kinase A2)
- M163.9 (LEMD2)
- gpc-2 (G protein gamma domain-containing protein)
- pcbd-1 (Putative pterin-4-alpha-carbinolamine dehydratase)
- hrpa-1 (Heterogeneous nuclear ribonucleoprotein A1)
- npr-27 (G-protein coupled receptors family 1 profile domain-containing protein)
- mtpn-1 (ANK_REP_REGION domain-containing protein)
- F44E5.4 (Heat shock protein 70)
- T05D4.2 (F-box associated domain-containing protein)
- rplp-1 (Large ribosomal subunit protein P1)
- R06C1.4 (RRM domain-containing protein)
- his-41 (putative histone H2B 3)
- C50F4.6 (Cold-shock protein)
- Y41D4A.4 (Transmembrane 9 superfamily member)

Genes expressed here: enriched, WBPaper00066550 (267):
abts-1, acr-12, acs-1, act-2, act-4, acy-1, acy-2, add-1, alh-1, alh-12, ant-1.1, apt-9, aqp-2, arrd-15, arrd-22, arrd-6, atat-2, B0457.6, B0507.8, baz-2, C01G5.25, C02B10.3, C08D8.7, C08G5.7, C10A4.3,
C11H1.7, C14B4.2, C15H9.9, C17H12.10, C25B8.8, C39F7.1, C41A3.2, C44B11.6, C46F2.1, C50C3.5, C50E3.6, C54D10.5, C54H2.4, cab-1, cah-4, cal-2, cam-1, cap-2, cebp-1, ced-1, cle-1, clp-4, cmk-1, cnnm-3, cpg-9,
crt-1, cyn-5, dct-1, del-8, DH11.2, dhs-17, dpsm-1, dyn-1, egl-15, egl-21, egl-4, egl-46, egl-9, elt-6, enol-1, enu-3.1, erp-44.1, F02A9.1, F02E11.7, F07A11.5, F07H5.4, F09G8.5, F10E7.9, F11D5.1, F13E6.1,
F19C7.8, F21F3.6, F22B5.4, F22F1.3, F22F7.7, F25E5.16, F26F12.8, F28E10.1, F32B5.7, F32D8.15, F36G3.2, F37B12.1, F37C4.5, F38B6.6, F45E1.1, F46C5.2, F46H5.3, F47B8.3, F47D12.3, F47F2.1, F54E4.3, F57B7.2, fkb-1, flp-16, frpr-21,
ftt-2, gab-1, gbb-2, gdi-1, gei-8, glb-19, glb-29, glc-4, glr-4, gnrr-1, gpa-6, gpb-1, gpd-2, gpd-3, gpr-158, gst-5, gyg-1, H03A11.2, H14E04.3, his-72, hlh-3, hrg-13, hsp-25, ilcr-1, ile-1,
ina-1, K02F2.5, K02G10.5, K03A1.4, K05B2.2, K07C11.7, K07D4.4, K09F6.10, K10G9.2, kcnl-2, klp-3, kpc-1, lat-1, lbp-9, ldh-1, lev-11, lfi-1, lgc-37, lgc-46, lgc-57, lgg-1, lin-33, lis-1, lron-10, lron-3,
M01H9.3, M7.8, madd-4, mapk-15, mcp-1, mct-4, mdl-1, mec-12, mec-9, mfsd-6, mkk-4, mod-1, nac-3, nanp-1, ncam-1, nep-2, nhr-1, nlp-62, nlp-9, nlp-99, npr-23, npr-35, npr-6, nrx-1, nssp-1,
nssp-60, nssp-70, nssp-72, oaz-1, pac-1, paf-2, par-1, pck-1, pde-4, pdi-2, pdl-1, pghm-1, pha-1, pygl-1, R10E11.5, R160.2, R74.8, rab-10, rab-3, ras-1, rfip-1, ric-4, rig-6, sad-1, saeg-1,
sgt-1, shw-1, sng-1, snt-4, snx-27, soc-2, sol-2, spch-2, sro-1, ssr-2, syd-1, T01G1.2, T04A8.18, T04C9.1, T19H5.4, T21C9.11, T28B8.4, T28D6.5, taf-3, tba-2, tes-1, tiam-1, tmyb-1, tns-1, toca-1,
tpi-1, tram-1, trap-4, tsp-7, tsp-9, tspo-1, ttbk-7, twk-46, unc-1, unc-104, unc-11, unc-14, unc-18, unc-53, unc-54, vha-19, W03G11.4, W05H12.1, xbp-1, xbx-6, Y39E4B.6, Y41D4B.24, Y43F8B.1, Y43F8C.11, Y51H4A.1,
Y53F4B.45, Y64G10A.7, Y9C12A.1, ZC247.1, ZC443.3, ZC449.4, zip-11, ZK1067.4, ZK1073.2, ZK1320.13, ZK154.6, ZK287.1, ZK470.2, ZK524.4, ZK632.9, ZK813.4, zyx-1

Structure: VC2
Hermaphrodite specific ventral cord motor neuron innervates vulval muscles and ventral body muscles
Identifier: WBbt:0004619
Parent terms: is a VC neuron
